# familial hypobetalipoproteinemia 2

Organism: Homo sapiens
Source: Rat Genome Database disease ontology annotations
Evidence codes: EXP inferred from experiment; IAGP association of genotype and phenotype; ISS sequence or structural similarity

A hypobetalipoproteinemia that has material basis in homozygous or compound heterozygous mutation in the ANGPTL3 gene on chromosome 1p31.

Genes annotated directly (2):
- ANGPTL3 (angiopoietin like 3): EXP from CTD; IAGP from OMIM
- APOB (apolipoprotein B): ISS from MouseDO

Identifier: DOID:0111061
Synonyms: ANGPTL3-RELATED CONDITION; Fhbl2; Hypobetalipoproteinemia, familial, 2; HYPOLIPIDEMIA, FAMILIAL, COMBINED
Parent terms: is a hypobetalipoproteinemia
